123123
Homo sapiens, Enrichr library Enrichr Users Contributed Lists 2020

Set type: gene lists contributed by users
Resource: https://maayanlab.cloud/Enrichr

Genes (190):
ATRX, ST6GALNAC3, PPM1H, MERTK, CUBN, CSRP2, UCP2, IFI30, GPR150, CYP1B1, BACE2, SYNGR2, MCF2L, CIDEA, TIAM2, ONECUT2, SCN7A, THRSP, EFHD1, NEB, PIGZ, GPNMB, BMP6, DBX2, FAN1,
SLC15A2, BGN, ANGPT2, SLC7A10, L3MBTL4, PLEKHF2, SSPN, MGP, GLT8D2, SMARCD2, LGR6, PLA2G7, TRIL, PDE1A, CTNNAL1, ATP8B1, PPP1R3G, GXYLT2, MMP14, ALDOA, ADORA2B, LRFN4, FAM167A, PHEX, BMPER,
CST3, CHRDL1, DICER1, COL3A1, ARHGEF28, FBLN1, AGT, CCNG1, CTSC, BMP2K, FARP2, APCDD1, TGFB1, GCNT4, RASL10A, PHOSPHO2, TH, MMP2, RGCC, AUTS2, PLSCR4, SUSD5, BFSP2, LXN, PARVB,
LIMD2, HS3ST2, CCNJL, COL4A2, TIMP4, S100B, SOCS2, SHISA2, MYH15, DSG2, OLFML1, EPDR1, ALDH1A1, LMO7, GRP, ST3GAL5, ADAMTS12, HTRA1, MBOAT1, GALNT4, BRWD3, CAV1, FOXC1, HEYL, VWA1,
FGF1, CMTM3, MAOB, MOB3A, CNIH4, PALMD, LFNG, THBS2, FAT3, JAG1, FAT2, ANGPTL2, PKD2L2, DSPP, RHOQ, DNAH5, CACNA2D1, LONRF3, KIF26A, HAS2, ITGA2, ITPKB, TST, KRT12, ST14,
TTC12, SLN, BPIFC, LYVE1, VSTM4, HYDIN, PDE11A, MEGF10, MACF1, PIPOX, TMEM100, SETD7, AP1S2, EVA1A, NT5E, KCNG4, CD38, SLC26A4, UBAP1, AR, ROR1, FAM13B, MYLK2, POC1B-GALNT4, PLS1,
NAB1, AIF1L, TMCC1, PAPPA2, EFEMP1, A2M, WNT7B, HPGD, SPECC1, P2RX5, CYP7B1, ADAMTSL3, GSTT1, KCNJ10, GATM, TSPO, COL22A1, ARPP21, ST6GAL1, FBXO32, PSTPIP1, SYNJ2, PRODH, IL17RA, RARRES1,
HTRA3, ELN, WNT5A, SMPDL3B, SLC39A12, COL1A1, FSTL1, STC1, FAH, EDNRB, INF2, ZBTB1, TMEM51, TRIM29, ABHD3
